Organism: Mus musculus
Source: miEAA, GO Annotations indirect mature

microRNAs (5):
mmu-miR-9-5p, mmu-miR-23b-3p, mmu-miR-146a-5p, mmu-miR-1a-3p, mmu-miR-7b-5p

microRNA set: negative regulation of stomach neuroendocrine cell differentiation (GO:0061106)
